Organism: Homo sapiens
Source: Human Phenotype Ontology gene annotations (part 1 of 2)

Genes with this phenotype in their diseases (339):
- ELOVL4: ichthyosis, spastic quadriplegia, and impaired intellectual development (OMIM:614457, 1/2)
- METTL27: Williams syndrome (ORPHA:904, frequent)
- TMEM270: Williams syndrome (ORPHA:904, frequent)
- DIS3L2: Perlman syndrome (ORPHA:2849, occasional)
- AP1S2 (adaptor related protein complex 1 subunit sigma 2): X-linked intellectual disability-Dandy-Walker malformation-basal ganglia disease-seizures syndrome (ORPHA:1568, very frequent)
- MLXIPL: Williams-Beuren syndrome (OMIM:194050, occasional)
- SUPT7L: FISCHER-ZIRNSAK PROGEROID SYNDROME (OMIM:621130, 1/1)
- MEIS2: Cleft palate-congenital heart defect-intellectual disability syndrome due to 15q14 microdeletion (ORPHA:261190, occasional)
- GNB2 (G protein subunit beta 2): neurodevelopmental disorder with hypotonia and dysmorphic facies (OMIM:619503, 1/12)
- XRCC4: short stature, microcephaly, and endocrine dysfunction (OMIM:616541)
- TGFBR2: Loeys-Dietz syndrome 2 (OMIM:610168, 3/3); Familial thoracic aortic aneurysm and aortic dissection (ORPHA:91387, occasional)
- FBN1: Shprintzen-Goldberg syndrome (ORPHA:2462, frequent); Familial thoracic aortic aneurysm and aortic dissection (ORPHA:91387, occasional)
- BUB1: microcephaly 30, primary, autosomal recessive (OMIM:620183, 1/2)
- UBA1: infantile-onset X-linked spinal muscular atrophy (OMIM:301830)
- ADNP (activity dependent neuroprotector homeobox): Helsmoortel-Van der Aa syndrome (ORPHA:404448, very rare)
- WDR35: cranioectodermal dysplasia 2 (OMIM:613610, 2/2)
- FLI1: Jacobsen syndrome (ORPHA:2308, occasional)
- PIGW: hyperphosphatasia with intellectual disability syndrome 5 (OMIM:616025, 1/1)
- LTBP1: Autosomal recessive cutis laxa type 1 (ORPHA:90349, frequent); cutis laxa, autosomal recessive, type 2E (OMIM:619451, 5/8)
- MYH3: contractures, pterygia, and spondylocarpotarsal fusion syndrome 1A (OMIM:178110, 1/7); Freeman-Sheldon syndrome (OMIM:193700); Autosomal recessive multiple pterygium syndrome (ORPHA:2990, occasional)
- GNE: sialuria (OMIM:269921)
- PHGDH: 3-phosphoglycerate dehydrogenase deficiency, infantile/juvenile form (ORPHA:79351, occasional)
- KDM2B: neurodevelopmental disorder with congenital cardiac defects and variable renal and ocular abnormalities (OMIM:621474, 1/1)
- GNS: mucopolysaccharidosis type 3D (OMIM:252940, 1/3)
- UNC13A: neurodevelopmental disorder with hypotonia, epilepsy, and absent speech (OMIM:621455, 1/1)
- ARVCF: 22q11.2 deletion syndrome (ORPHA:567, occasional)
- GDF1: right atrial isomerism (OMIM:208530, 2/10)
- CRELD1: Jeffries-Lakhani neurodevelopmental syndrome (OMIM:620771, 1/18)
- AMHR2: Persistent Müllerian duct syndrome (ORPHA:2856, frequent); persistent Mullerian duct syndrome (OMIM:261550)
- ABCD4 (ATP binding cassette subfamily D member 4): methylmalonic acidemia with homocystinuria, type cblJ (OMIM:614857, 2/2)
- IRX5: craniofacial dysplasia - osteopenia syndrome (OMIM:611174, 4/5)
- SMAD4: Myhre syndrome (ORPHA:2588, occasional); Familial thoracic aortic aneurysm and aortic dissection (ORPHA:91387, occasional)
- PORCN (porcupine O-acyltransferase): Focal dermal hypoplasia (ORPHA:2092, occasional); focal dermal hypoplasia (OMIM:305600)
- DNAJB4: congenital myopathy 21 with early respiratory failure (OMIM:620326, 1/1)
- RPS6KA3 (ribosomal protein S6 kinase A3): Coffin-Lowry syndrome (OMIM:303600); Coffin-Lowry syndrome (ORPHA:192, occasional)
- DEPDC5: developmental and epileptic encephalopathy 111 (OMIM:620504, 1/1)
- ODC1 (ornithine decarboxylase 1): Global developmental delay-alopecia-macrocephaly-facial dysmorphism-structural brain anomalies syndrome (ORPHA:544488, occasional)
- ESS2: velocardiofacial syndrome (OMIM:192430, 3/38)
- SERPINH1: osteogenesis imperfecta type 10 (OMIM:613848, 1/1)
- CHD3: Snijders Blok-Campeau syndrome (OMIM:618205, 3/35)
- GATA6: heart defects, congenital, and other congenital anomalies (OMIM:600001, occasional)
- ASPNAT: N-acetylaspartate deficiency (OMIM:614063)
- INPP5E: Joubert syndrome with hepatic defect (ORPHA:1454, occasional)
- KDM5B: intellectual developmental disorder, autosomal recessive 65 (OMIM:618109, 1/3)
- DGCR8: velocardiofacial syndrome (OMIM:192430, 3/38)
- DHRS3: craniosynostosis-scoliosis syndrome (OMIM:621499, 1/1)
- MYLK: Familial thoracic aortic aneurysm and aortic dissection (ORPHA:91387, occasional)
- MFAP5: Familial thoracic aortic aneurysm and aortic dissection (ORPHA:91387, occasional)
- PIGY: hyperphosphatasia with impaired intellectual development syndrome 6 (OMIM:616809, 1/2)
- SKI: Shprintzen-Goldberg syndrome (ORPHA:2462, frequent); Shprintzen-Goldberg syndrome (OMIM:182212, 19/34)
- GPC3: Simpson-Golabi-Behmel syndrome (ORPHA:373, frequent); Simpson-Golabi-Behmel syndrome type 1 (OMIM:312870, 1/7)
- IGF2: Silver-Russell syndrome due to a point mutation (ORPHA:397590, occasional); Isolated hemihyperplasia (ORPHA:2128, occasional)
- NFIA (nuclear factor I A): brain malformations with or without urinary tract defects (OMIM:613735)
- SEC24C: 22q11.2 deletion syndrome (ORPHA:567, occasional)
- REL: 2p15p16.1 microdeletion syndrome (ORPHA:261349, occasional)
- DDX6: intellectual developmental disorder with impaired language and dysmorphic facies (OMIM:618653)
- CRKL: Distal 22q11.2 microdeletion syndrome (ORPHA:261330, occasional)
- EFEMP2: Autosomal recessive cutis laxa type 1 (ORPHA:90349, frequent); cutis laxa, autosomal recessive, type 1B (OMIM:614437, 1/1); Familial thoracic aortic aneurysm and aortic dissection (ORPHA:91387, occasional)
- MAPRE2: Multiple benign circumferential skin creases on limbs (ORPHA:2505, occasional)
- FAT4: van Maldergem syndrome 2 (OMIM:615546, 1/1)
- ELN: Autosomal dominant cutis laxa (ORPHA:90348, frequent); cutis laxa, autosomal dominant 1 (OMIM:123700, 4/6); Williams syndrome (ORPHA:904, frequent); 2 more
- NDUFA8: mitochondrial complex I deficiency, nuclear type 37 (OMIM:619272, 1/1)
- LIMK1: Williams syndrome (ORPHA:904, frequent)
- NALCN: congenital contractures of the limbs and face, hypotonia, and developmental delay (OMIM:616266, 8/13)
- CTCF: CTCF-related neurodevelopmental disorder (ORPHA:363611, occasional)
- RNF13: developmental and epileptic encephalopathy, 73 (OMIM:618379, 2/3); RNF13-related severe early-onset epileptic encephalopathy (ORPHA:544503, frequent)
- DNAJC30 (DnaJ heat shock protein family (Hsp40) member C30): Williams syndrome (ORPHA:904, frequent)
- AR: androgen insensitivity syndrome (OMIM:300068)
- IFT56: biliary, renal, neurologic, and skeletal syndrome (OMIM:619534, 2/6)
- DGCR2: velocardiofacial syndrome (OMIM:192430, 3/38)
- BMPER: diaphanospondylodysostosis (OMIM:608022)
- ROR2: Autosomal recessive Robinow syndrome (ORPHA:1507, occasional); autosomal recessive Robinow syndrome (OMIM:268310, 3/19)
- COMT: 22q11.2 deletion syndrome (ORPHA:567, occasional)
- NEU1: sialidosis type 2 (OMIM:256550); Juvenile sialidosis type 2 (ORPHA:93399, occasional); Congenital sialidosis type 2 (ORPHA:93400, occasional)
- SMAD3: Aneurysm-osteoarthritis syndrome (ORPHA:284984, frequent); aneurysm-osteoarthritis syndrome (OMIM:613795, 12/39); Familial thoracic aortic aneurysm and aortic dissection (ORPHA:91387, occasional)
- TOR1A: arthrogryposis multiplex congenita 5 (OMIM:618947, 1/1)
- TMEM107: orofaciodigital syndrome 16 (OMIM:617563, 1/1)
- FGD1: Aarskog-Scott syndrome (ORPHA:915, frequent); Aarskog-Scott syndrome, X-linked (OMIM:305400, 4/14)
- BRD4: Cornelia de Lange syndrome 6 (OMIM:620568, 1/1)
- BAZ1B: Williams syndrome (ORPHA:904, frequent)
- COL2A1: Kniest dysplasia (OMIM:156550); spondyloepimetaphyseal dysplasia, Strudwick type (OMIM:184250)
- PTDSS1: Lenz-Majewski hyperostotic dwarfism (OMIM:151050, 2/5); Lenz-Majewski hyperostotic dysplasia (ORPHA:2658, frequent)
- ADAMTS2: Ehlers-Danlos syndrome, dermatosparaxis type (OMIM:225410)
- C1R: Ehlers-Danlos syndrome, periodontal type 1 (OMIM:130080)
- SEMA5A: Monosomy 5p syndrome (ORPHA:281, occasional)
- HOXC13: ectodermal dysplasia 9, hair/nail type (OMIM:614931, 2/6)
- RAB3GAP2: Martsolf syndrome 1 (OMIM:212720, 1/2)
- FOCAD: liver disease, severe congenital (OMIM:619991, 6/14)
- MAN2B1: alpha-mannosidosis (OMIM:248500)
- CIROZ: visceral heterotaxy 14 (OMIM:621080, 1/1)
- HSD17B3: 46,XY difference of sex development due to 17-beta-hydroxysteroid dehydrogenase 3 deficiency (ORPHA:752, frequent)
- ATP6V1A: Autosomal recessive cutis laxa type 2, classic type (ORPHA:357074, frequent); autosomal recessive cutis laxa type 2D (OMIM:617403, 1/3)
- ARX: Corpus callosum agenesis-abnormal genitalia syndrome (ORPHA:2508, occasional)
- JMJD1C: 22q11.2 deletion syndrome (ORPHA:567, occasional)
- EZH2: Weaver syndrome (OMIM:277590); Weaver syndrome (ORPHA:3447, frequent)
- WNT5A: autosomal dominant Robinow syndrome 1 (OMIM:180700); Autosomal dominant Robinow syndrome (ORPHA:3107, occasional)
- YWHAE: 17p13.3 microduplication syndrome (ORPHA:217385, occasional)
- MBTPS2: IFAP syndrome 1, with or without BRESHECK syndrome (OMIM:308205, 3/13); Ichthyosis follicularis-alopecia-photophobia syndrome (ORPHA:2273, occasional)
- CLDN19: Primary hypomagnesemia with hypercalciuria and nephrocalcinosis with severe ocular involvement (ORPHA:2196, frequent)
- AGA: Aspartylglucosaminuria (ORPHA:93, occasional)
- MED16: Guillouet-Gordon syndrome (OMIM:621220, 1/1)
- TGDS: Catel-Manzke syndrome (OMIM:616145)
- GNPAT: rhizomelic chondrodysplasia punctata type 2 (OMIM:222765, 1/1)
- DPP9: hatipoglu immunodeficiency syndrome (OMIM:620331, 2/4)
- ARPC4: developmental delay, language impairment, and ocular abnormalities (OMIM:620141, 1/7)
- IDS: mucopolysaccharidosis type 2 (OMIM:309900)
- HSPG2: Schwartz-Jampel syndrome type 1 (OMIM:255800); Schwartz-Jampel syndrome (ORPHA:800, occasional)
- SLC26A2: achondrogenesis type IB (OMIM:600972)
- COL3A1: autosomal dominant Ehlers-Danlos syndrome, vascular type (OMIM:130050, 11/11)
- RREB1 (ras responsive element binding protein 1): 22q11.2 deletion syndrome (ORPHA:567, occasional)
- FIBP: tall stature-intellectual disability-renal anomalies syndrome (OMIM:617107, 1/1); Tall stature-intellectual disability-renal anomalies syndrome (ORPHA:500095, occasional)
- PUF60: 8q24.3 microdeletion syndrome (ORPHA:508488, occasional)
- GNPTAB: mucolipidosis type II (OMIM:252500, 1/7); mucolipidosis type III, alpha/beta (OMIM:252600, 6/10); Mucolipidosis type II (ORPHA:576, occasional)
- WASHC5: 3C syndrome (ORPHA:7, occasional)
- COL1A2: Ehlers-Danlos syndrome, cardiac valvular type (OMIM:225320); Cardiac-valvular Ehlers-Danlos syndrome (ORPHA:230851, frequent); Arthrochalasia Ehlers-Danlos syndrome (ORPHA:1899, occasional)
- SETD5: Distal deletion 3p syndrome (ORPHA:1620, occasional)
- PPP2R1A: Houge-Janssens syndrome type 2 (ORPHA:457284, occasional)
- WNK3: Prieto syndrome (OMIM:309610)
- FLNB: spondylocarpotarsal synostosis syndrome (OMIM:272460)
- EMILIN1: arterial tortuosity-bone fragility syndrome (OMIM:620908, 1/6)
- COL1A1: Classical Ehlers-Danlos syndrome (ORPHA:287, occasional); combined osteogenesis imperfecta and Ehlers-Danlos syndrome 1 (OMIM:619115, 1/2); Arthrochalasia Ehlers-Danlos syndrome (ORPHA:1899, occasional)
- PIGS: glycosylphosphatidylinositol biosynthesis defect 18 (OMIM:618143, 1/4)
- FARSB: Rajab interstitial lung disease with brain calcifications 1 (OMIM:613658, 1/1)
- GUSB (glucuronidase beta): Mucopolysaccharidosis type 7 (ORPHA:584, very frequent)
- SRCAP: Floating-Harbor syndrome (OMIM:136140, 1/13)
- MBTPS1: spondyloepiphyseal dysplasia, kondo-fu type (OMIM:618392, 1/1)
- PAFAH1B1: 17p13.3 microduplication syndrome (ORPHA:217385, occasional)
- MESP2: Autosomal recessive spondylocostal dysostosis (ORPHA:2311, occasional)
- EHMT1: Kleefstra syndrome due to 9q34 microdeletion (ORPHA:96147, occasional); Kleefstra syndrome 1 (OMIM:610253, 4/115); Kleefstra syndrome due to a point mutation (ORPHA:261652, occasional)
- CHST14: Musculocontractural Ehlers-Danlos syndrome (ORPHA:2953, very rare)
- MAF: Aymé-Gripp syndrome (ORPHA:1272, occasional)
- POLR2A: neurodevelopmental disorder with hypotonia and variable intellectual and behavioral abnormalities (OMIM:618603, 4/15)
- SHPK: Isolated sedoheptulokinase deficiency (ORPHA:440713, frequent)
- FLNA: X-linked Ehlers-Danlos syndrome (ORPHA:75497, very frequent)
- IDUA: Hurler syndrome (OMIM:607014); Hurler-Scheie syndrome (OMIM:607015, 1/1)
- COL5A1: Classical Ehlers-Danlos syndrome (ORPHA:287, occasional); Ehlers-Danlos syndrome, classic type, 1 (OMIM:130000)
- NPHP3: Meckel syndrome 7 (OMIM:267010, 1/7)
- RPL10: X-linked intellectual disability-cerebellar hypoplasia-spondylo-epiphyseal dysplasia syndrome (ORPHA:459070, occasional); intellectual developmental disorder, X-linked, syndromic 35 (OMIM:300998, 1/2)
- PLAG1 (PLAG1 zinc finger): Silver-Russell syndrome due to a point mutation (ORPHA:397590, occasional)
- DPH1: Craniofacial dysplasia-short stature-ectodermal anomalies-intellectual disability syndrome (ORPHA:459061, occasional)
- ARID2: Coffin-Siris syndrome 6 (OMIM:617808, 1/1)
- ARID1B: Coffin-Siris syndrome 1 (OMIM:135900)
- NAA10 (N-alpha-acetyltransferase 10, NatA catalytic subunit): Ogden syndrome (OMIM:300855, 3/8); Ogden syndrome (ORPHA:276432, occasional)
- GLRA1: hyperekplexia 1 (OMIM:149400)
- MSL2: Karayol-Borroto-Haghshenas neurodevelopmental syndrome (OMIM:620985, 2/25)
- ZEB1: posterior polymorphous corneal dystrophy 3 (OMIM:609141, 11/14)
- NXN: Autosomal recessive Robinow syndrome (ORPHA:1507, occasional)
- TRRAP: developmental delay with or without dysmorphic facies and autism (OMIM:618454, 1/24)
- LOX: Familial thoracic aortic aneurysm and aortic dissection (ORPHA:91387, occasional)
- CWC27: Brachydactyly-short stature-retinitis pigmentosa syndrome (ORPHA:166035, occasional)
- CLIP2: Williams syndrome (ORPHA:904, frequent)
- CHRNG: autosomal recessive multiple pterygium syndrome (OMIM:265000); Autosomal recessive multiple pterygium syndrome (ORPHA:2990, occasional)
- CTNND2: Monosomy 5p syndrome (ORPHA:281, occasional)
- TRPV6: hyperparathyroidism, transient neonatal (OMIM:618188, 1/6)
- NSD1: Sotos syndrome (ORPHA:821, very rare); Weaver syndrome (ORPHA:3447, frequent)
- MEG3: Kagami-Ogata syndrome due to maternal 14q32.2 microdeletion (ORPHA:254528, frequent)
- HEY2: Familial thoracic aortic aneurysm and aortic dissection (ORPHA:91387, occasional)
- NOTCH3 (notch receptor 3): lateral meningocele syndrome (OMIM:130720, 3/5); Lateral meningocele syndrome (ORPHA:2789, frequent)
- COX11: mitochondrial complex IV deficiency, nuclear type 23 (OMIM:620275, 1/2)
- RPGRIP1L: Joubert syndrome with hepatic defect (ORPHA:1454, occasional)
- RFC2 (replication factor C subunit 2): Williams syndrome (ORPHA:904, frequent)
- RIPK4: Bartsocas-Papas syndrome 1 (OMIM:263650, 1/3)
- TMEM67: Joubert syndrome with hepatic defect (ORPHA:1454, occasional)
- ATAD1: hyperekplexia 4 (OMIM:618011, 2/2)
- RPL17: Diamond-Blackfan anemia 22 (OMIM:621262, 1/10)
- IFT140: polycystic kidney disease 9 (OMIM:621164, 1/3)
- DLK1: Kagami-Ogata syndrome due to maternal 14q32.2 microdeletion (ORPHA:254528, frequent)
- SMCHD1 (structural maintenance of chromosomes flexible hinge domain containing 1): arhinia, choanal atresia, and microphthalmia (OMIM:603457, occasional); Hyposmia-nasal and ocular hypoplasia-hypogonadotropic hypogonadism syndrome (ORPHA:2250, very frequent)
- POGZ (pogo transposable element derived with ZNF domain): intellectual disability-microcephaly-strabismus-behavioral abnormalities syndrome (OMIM:616364, 2/7); White-Sutton syndrome (ORPHA:468678, very rare)
- SLC5A6: peripheral motor neuropathy, childhood-onset, biotin-responsive (OMIM:619903, 2/5)

Phenotype: Inguinal hernia
Protrusion of the contents of the abdominal cavity through the inguinal canal.
Identifier: HP:0000023
Parent terms: is a Hernia of the abdominal wall
